# rno00650 Butanoate metabolism

Organism: Rattus norvegicus
Source: miEAA, miRWalk Pathways mature

microRNAs (1):
- rno-miR-23a-3p
